Structure: RMDDR
Species: Caenorhabditis elegans
Database: WormBase anatomy annotations
Description: Ring motor neuron/interneuron, many synapses
Identifier: WBbt:0005038
Parent terms: is a RMD; is a head neuron; is a embryonic cell; part of ventral ganglion (ant)

Genes expressed here (41):
- lad-2 (Ig-like domain-containing protein;Neuroglian): WBPaper00060815 | enriched, WBPaper00061340
- ceh-32 (Homeobox protein ceh-32): WBPaper00060123 | enriched, WBPaper00061340; WBPaper00061651
- sax-3 (Protein sax-3): WBPaper00060815 | enriched, WBPaper00061340
- pxf-1 (Rap guanine nucleotide exchange factor;Rap guanine nucleotide exchange factor 2): WBPaper00024891 | enriched, WBPaper00061340
- msi-1 (RNA-binding protein Musashi homolog 1): WBPaper00045009
- unc-42 (Homeobox protein unc-42): WBPaper00049020; WBPaper00060123; WBPaper00060815; 1 more | enriched, WBPaper00061340; WBPaper00061651
- unc-7 (Innexin;Innexin unc-7): WBPaper00034741 | enriched, WBPaper00061340
- rig-1 (neuRonal IGCAM): WBPaper00033047
- acc-1 (Acetylcholine-gated chloride channel subunit acc-1;Ligand-gated ion channel 50): WBPaper00049020 | enriched, WBPaper00061340; WBPaper00061651
- lin-41 (Protein lin-41): WBPaper00061922
- ceh-6 (Homeobox protein ceh-6): WBPaper00004617; WBPaper00060123 | enriched, WBPaper00061340; WBPaper00061651
- egl-4 (cGMP-dependent protein kinase;cGMP-dependent protein kinase egl-4): WBPaper00005621; WBPaper00005774
- cho-1 (High-affinity choline transporter 1): WBPaper00049020; WBPaper00060815 | enriched, WBPaper00061340; WBPaper00061651
- ast-1 (Transcription factor ast-1): WBPaper00027206 | enriched, WBPaper00061340
- wrk-1 (Ig-like domain-containing protein): WBPaper00033047
- glr-1 (Glutamate receptor 1): WBPaper00002308; WBPaper00002309; WBPaper00060815 | enriched, WBPaper00061340; WBPaper00061651
- mgl-1 (G-protein coupled receptors family 3 profile domain-containing protein;putative metabotropic glutamate receptor mgl-1): WBPaper00032082; WBPaper00044605; WBPaper00052914; 1 more | enriched, WBPaper00061340; WBPaper00061651
- srr-3 (Gustatory receptor): WBPaper00053510
- ser-1 (G-protein coupled receptors family 1 profile domain-containing protein): WBPaper00028370
- vem-1 (Protein vem-1): WBPaper00024484
- ace-4 (Carboxylic ester hydrolase): WBPaper00049020
- casy-1 (Calsyntenin C-terminal domain-containing protein;Secreted calsyntenin-1): WBPaper00032995 | enriched, WBPaper00061340
- rig-5 (Ig-like domain-containing protein): WBPaper00046353 | enriched, WBPaper00061651
- unc-17 (Vesicular acetylcholine transporter unc-17): WBPaper00049020 | enriched, WBPaper00061340
- unc-46 (Lysosome-associated membrane glycoprotein 5): WBPaper00050266 | enriched, WBPaper00061651
- ace-3 (Carboxylic ester hydrolase): WBPaper00049020
- zfh-2 (Zinc Finger and Homeobox;Zinc finger homeobox protein 4;Zinc finger protein): WBPaper00060123 | enriched, WBPaper00061340
- lgc-52 (Ligand-gated ion channel 50): WBPaper00061787 | enriched, WBPaper00061340; WBPaper00061651
- grk-2 (G protein-coupled receptor kinase 2): WBPaper00053144
- dop-6 (G-protein coupled receptors family 1 profile domain-containing protein): WBPaper00050525; WBPaper00060815
- nmr-1 (LITAF domain-containing protein): WBPaper00060815 | enriched, WBPaper00061340
- glr-2 (Glutamate receptor 2): WBPaper00004567; WBPaper00024385
- mpz-1 (PDZ domain-containing protein): WBPaper00028370 | enriched, WBPaper00061340
- glr-4 (GLutamate Receptor family (AMPA)): WBPaper00004567; WBPaper00060815 | enriched, WBPaper00061340
- add-1 (Adducin-related protein 1;Class II aldolase/adducin N-terminal domain-containing protein): WBPaper00040733
- ceh-48 (One cut domain family member): WBPaper00060123 | enriched, WBPaper00061340
- lgc-51 (Ligand-Gated ion Channel): WBPaper00061787 | enriched, WBPaper00061340
- rig-6 (Contactin rig-6): WBPaper00033047
- efn-2 (Ephrin RBD domain-containing protein): WBPaper00044067 | enriched, WBPaper00061340
- oig-1 (Immunoglobulin domain-containing protein oig-1): uncertain, WBPaper00060815
- gpa-11 (Guanine nucleotide-binding protein alpha-11 subunit): uncertain, WBPaper00060815

Genes expressed here: WBPaper00060123 (14):
- ceh-82 (Homeobox domain-containing protein)
- nsy-7 (Transcription factor nsy-7)
- ceh-100 (Homeobox domain-containing protein)
- ceh-74 (Homeobox domain-containing protein)
- ceh-44 (Homeobox protein cut-like ceh-44)
- ceh-41 (Homeobox domain-containing protein)
- ceh-58 (Homeobox domain-containing protein)
- ceh-38 (Homeobox protein ceh-38;One cut domain family member)
- ceh-88 (Homeobox domain-containing protein)
- zag-1 (Zinc finger E-box-binding homeobox protein zag-1)
- ceh-39 (Homeobox protein ceh-39)
- ceh-21 (Homeobox protein ceh-21)
- ceh-30 (Homeobox protein ceh-30)
- ceh-89 (Homeodomain-only protein)

Genes expressed here: WBPaper00060815 (5):
- acr-5 (Acetylcholine receptor subunit alpha-type acr-5)
- C15C8.4 (Alpha-2-macroglobulin RAP C-terminal domain-containing protein)
- ser-2 (G-protein coupled receptors family 1 profile domain-containing protein;Tyramine receptor Ser-2)
- srv-32 (G-protein coupled receptors family 1 profile domain-containing protein)
- unc-8 (Degenerin unc-8)

Genes expressed here: enriched, WBPaper00061340 (261):
acc-4, acdh-6, acl-11, acr-12, acr-16, acr-18, acr-2, ape-1, asp-4, atln-2, B0198.2, B0222.15, B0228.1, B0416.3, B0563.6, bug-1, C01G5.25, C03A3.1, C06G3.3, C14A11.5, C15C8.5, C16E9.2, C23H3.9, C24A3.2, C25F9.15,
C27B7.9, C27D6.1, C29H12.6, C31H1.1, C31H5.5, cah-4, cah-6, calf-1, cank-26, ccdc-149, cdh-8, cdka-1, ceh-9, cfz-2, che-12, cla-1, clip-1, cls-3, cnnm-3, col-175, cpna-5, D1005.6, ddr-1, dhrr-1, dhs-17,
dyc-1, egl-21, egl-36, F09B9.5, F16F9.1, F21C10.3, F21D12.3, F21D5.9, F22B5.4, F28E10.1, F31B12.4, F32B4.5, F32D8.15, F33G12.6, F36H1.11, F36H1.3, F36H9.7, F39B2.3, F39E9.6, F40G9.9, F41G3.5, F46B6.2, F46C5.4, F47B10.8, F54E4.3,
F55C10.5, F55C12.4, F55D10.4, F56F10.2, F57B7.2, F57C7.4, F58H1.5, F58H7.1, far-1, far-2, fem-1, fkh-10, flp-18, flp-6, flp-9, fmi-1, frm-3, frpr-5, gar-2, gcy-28, glb-18, glb-33, glb-6, glt-6, goa-1,
gpr-158, grl-20, gtnt-50, hil-7, his-35, hot-2, hot-5, hot-8, idpp-6, igcm-4, iglr-1, inpp-1, irk-1, jip-1, jkk-1, jnk-1, K03A1.4, K06A4.2, K08C9.5, K08E7.6, K10C8.4, K10C9.1, kel-1, klp-4, lec-3,
lgc-39, lgc-54, lgc-58, lim-4, lin-2, lron-13, lron-5, lst-4, lurp-1, M176.4, mab-20, madd-4, marc-4, marc-5, max-1, mfsd-6, mps-2, nanp-1, nape-2, nca-2, ncs-2, nep-21, neto-1, nlf-1, nlg-1,
nlp-15, nlp-56, nlp-64, nlp-9, nmr-2, npr-13, nrsn-1, nrx-1, nssp-11, nssp-33, nssp-40, nssp-51, nssp-56, nssp-60, nssp-70, nssp-84, par-1, pct-1, pdfr-1, pgal-1, pghm-1, pod-1, prmn-1, ptl-1, ptr-5,
R04E5.7, R07G3.8, R12B2.8, rab-19, rab-3, rabi-1, rgs-6, ric-19, ric-3, rimb-1, rpy-1, sbt-1, ser-5, ser-6, set-11, shw-3, sng-1, sol-1, sol-2, sox-3, sqst-4, srlf-7, srv-31, stg-1, stg-2,
sto-2, sto-4, sto-6, syg-2, T01C1.4, T08B2.15, T10B5.10, T11F9.1, T16A9.5, T16H12.2, T25F10.3, T27A10.2, tag-180, tbc-18, tbc-7, ten-1, tmem-132, tppp-1, tre-3, tsp-20, twk-35, twk-40, twk-48, uev-1, unc-1,
unc-10, unc-104, unc-14, unc-18, unc-38, unc-41, unc-53, unc-57, unc-75, unc-79, unc-9, W01C8.5, W02C12.2, W05H12.1, Y18H1A.11, Y32H12A.6, Y32H12A.7, Y38H6A.5, Y41E3.7, Y44A6D.6, Y47D3A.34, Y50D4B.1, Y51F10.4, Y54E10BL.3, Y54G2A.26,
Y64G10A.7, Y73B6BL.270, Y97E10C.1, ZC15.10, ZC443.2, ZC443.3, ZC84.7, zig-8, ZK1067.4, ZK287.1, ZK742.6

Genes expressed here: enriched, WBPaper00061340; WBPaper00061651 (17):
AH9.6, F30F8.1, glr-5, his-41, K09F6.13, lgc-4, lgc-47, nlp-21, nssp-58, odr-2, R12G8.1, T10B5.4, tent-5, tpan-1, ugt-50, Y6B3B.7, ZC443.4

Genes expressed here: enriched, WBPaper00061651 (33):
- aip-1 (AN1-type domain-containing protein)
- atp-1 (ATP synthase subunit alpha, mitochondrial)
- atp-6
- C50C3.5 (putative calcium-binding protein C50C3.5)
- ctc-1
- ctc-2
- ctc-3
- CYTB (cytochrome b)
- F44E5.4 (Heat shock protein 70)
- F44E5.5 (Heat shock protein 70)
- gpd-2 (Glyceraldehyde-3-phosphate dehydrogenase 2)
- his-37 (Histone H4)
- hsp-110 (Heat shock protein 110)
- hsp-16.11 (Heat shock protein Hsp-16.1/Hsp-16.11)
- hsp-16.2 (Heat shock protein hsp-16.2;SHSP domain-containing protein)
- hsp-16.41 (Heat shock protein Hsp-16.41)
- hsp-70 (Heat shock protein 70)
- linc-11 (ncRNA)
- MTCE.33
- ND1 (NADH dehydrogenase subunit 1)
- nssp-77 (Neuropeptide-Like Protein)
- nssp-87 (Neuropeptide-Like Protein)
- pab-2 (Polyadenylate-binding protein)
- pbo-1 (EF-hand domain-containing protein)
- pccb-1 (Propionyl-CoA carboxylase beta chain, mitochondrial)
- pdi-6 (Protein disulfide-isomerase A6 homolog)
- rgs-7 (C2 domain-containing protein;RGS domain-containing protein;Regulator of G-protein signaling rgs-7)
- scp-1 (Sterol regulatory element-binding protein cleavage-activating protein;WD_REPEATS_REGION domain-containing protein)
- spg-20 (Inheritance of peroxisomes protein 1)
- ubql-1 (Ubiquilin)
- unc-80 (Protein unc-80)
- Y41C4A.17 (ncRNA)
- ZK622.5 (Cadherin domain-containing protein)
